# UROD

Organism: Homo sapiens
Source: miEAA, NPInter mature

microRNAs (18):
hsa-miR-103a-2-5p hsa-miR-10b-3p hsa-miR-1825 hsa-miR-185-3p hsa-miR-23a-3p hsa-miR-23b-3p hsa-miR-3116 hsa-miR-3175 hsa-miR-33b-3p hsa-miR-4254 hsa-miR-515-3p hsa-miR-519e-3p hsa-miR-520a-3p hsa-miR-550a-5p hsa-miR-570-3p hsa-miR-665 hsa-miR-766-3p hsa-miR-770-5p
